# intracellular lipid transport

Organism: Homo sapiens
Source: Gene Ontology annotations
Aspect: biological process
Evidence codes: IDA direct assay; IEA electronic annotation; IMP mutant phenotype; ISS sequence or structural similarity

The directed movement of lipids within cells.

Genes annotated directly (3):
- TMEM41B (transmembrane protein 41B): involved in, IDA PMID:34043740
- FABP3 (fatty acid binding protein 3): involved in, ISS (occurs in heart; has input long-chain fatty acid); IEA
- NPC1 (NPC intracellular cholesterol transporter 1): involved in, IMP PMID:27378690

Further genes annotated to more specific terms (45):
ABCA1, ABCD1, ABCD2, ABCD3, ABCD4, ABCG1, ARL8B, ARV1, CERT1, CES1, CPT1A, CPT1B, CPT2, DCTN1, GRAMD1A, GRAMD1B, GRAMD1C, LDLR, LDLRAP1, NPC2, OSBP, OSBPL1A, OSBPL2, PIP4K2A, PLEKHA8,
PLEKHA8P1, RAB7A, RELCH, RILP, SCP2, SERAC1, SGPP1, SLC25A20, STAR, STARD4, SYT7, THRSP, TPCN2, TSPO2, VAPA, VPS4A, VPS51, VPS52, VPS53, VPS54

Identifier: GO:0032365
Parent terms: is a lipid transport; is a intracellular transport
Child terms with annotated genes: carnitine shuttle (5); long-chain fatty acid import into peroxisome (4); intracellular sterol transport (32); ER to Golgi ceramide transport (5)
